# forebrain dorsal/ventral pattern formation

Organism: Homo sapiens
Source: miEAA, miRPathDB GO Biological process mature

microRNAs (1):
- hsa-miR-203a-3p
